Curated Gene Ontology annotations of one organism
Evidence codes: IDA direct assay; IEP expression pattern

germacrene A acid 8beta-hydroxylase activity (molecular function, GO:0102614)
- CYP71BL6 (Germacrene A acid 8-beta-hydroxylase): enables, IDA PMID:29086444

sesquiterpene synthase activity (molecular function, GO:0010334)
- TPS1 (10-epi-juneol synthase): enables, IDA PMID:27231873

response to jasmonic acid (biological process, GO:0009753)
- CYP71BL6: involved in, IEP PMID:29086444

sesquiterpene biosynthetic process (biological process, GO:0051762)
- TPS1: involved in, IDA PMID:27231873
- CYP71BL6: involved in, IDA PMID:29086444

Organism: Inula hupehensis
